Disease: dyskeratosis congenita
Species: Drosophila melanogaster
Database: Alliance of Genome Resources disease annotations
Description: A skin disease characterized by cutaneous pigmentation, premature graying, dystrophy of the nails, leukoplakia of the oral mucosa, continuous lacrimation due to atresia of the lacrimal ducts, often thrombocytopenia, anemia, testicular atrophy in the male carriers and predisposition to cancer.
Identifier: DOID:2729
Parent terms: is a digenic disease; is a Skin Abnormalities; is a Genetic Skin Diseases
Child terms with annotated genes: digenic dyskeratosis congenita (1); Autosomal Recessive Dyskeratosis Congenita (4)
Evidence codes: IEA electronic annotation

Associated genes (5):
- Nop10 (Nop10 ribonucleoprotein): implicated via orthology, IEA based on nop10 (Dre)
- Nop60B (Nucleolar protein at 60B): implicated, CEA (P{GD16822}unspecified) PMID:20608977; CEA (P{TRiP.GL00555}unspecified) PMID:25811802; CEA (P{GD16822}unspecified) PMID:25811802; 4 more | implicated via orthology, IEA based on DKC1 (Hsa), Dkc1 (Mmu); IEA based on DKC1 (Hsa)
- p53 (p53): implicated via orthology, IEA based on Trp53 (Mmu)
- WDR79 (WD repeat domain 79): implicated via orthology, IEA based on WRAP53 (Hsa)
- Gar1 (Gar1 ribonucleoprotein): implicated via orthology, IEA based on gar1 (Dre)

Further genes annotated to more specific terms (3):
- Ts (Thymidylate synthase)
- NHP2 (NHP2)
- Rtel1 (Regulator of telomere elongation helicase 1)
